Organism: Homo sapiens
Source: DGIdb

Targets (17):
- CYP2D6 (cytochrome P450 family 2 subfamily D member 6 (gene/pseudogene)): TTD
- GABRA1 (gamma-aminobutyric acid type A receptor subunit alpha1): positive modulator; ChEMBL
- GABRA2 (gamma-aminobutyric acid type A receptor subunit alpha2): positive modulator; ChEMBL
- GABRA3 (gamma-aminobutyric acid type A receptor subunit alpha3): positive modulator; ChEMBL
- GABRA4 (gamma-aminobutyric acid type A receptor subunit alpha4): positive modulator; ChEMBL
- GABRA5 (gamma-aminobutyric acid type A receptor subunit alpha5): positive modulator; ChEMBL
- GABRA6 (gamma-aminobutyric acid type A receptor subunit alpha6): positive modulator; ChEMBL
- GABRB1 (gamma-aminobutyric acid type A receptor subunit beta1): positive modulator; ChEMBL
- GABRB2 (gamma-aminobutyric acid type A receptor subunit beta2): positive modulator; ChEMBL
- GABRB3 (gamma-aminobutyric acid type A receptor subunit beta3): positive modulator; ChEMBL
- GABRD (gamma-aminobutyric acid type A receptor subunit delta): positive modulator; ChEMBL
- GABRE (gamma-aminobutyric acid type A receptor subunit epsilon): positive modulator; ChEMBL
- GABRG1 (gamma-aminobutyric acid type A receptor subunit gamma1): positive modulator; ChEMBL
- GABRG2 (gamma-aminobutyric acid type A receptor subunit gamma2): positive modulator; ChEMBL
- GABRG3 (gamma-aminobutyric acid type A receptor subunit gamma3): positive modulator; ChEMBL
- GABRP (gamma-aminobutyric acid type A receptor subunit pi): positive modulator; ChEMBL
- GABRQ (gamma-aminobutyric acid type A receptor subunit theta): positive modulator; ChEMBL

Compound: GLUTETHIMIDE
